microRNA set: respiratory burst involved in inflammatory response (GO:0002536)
Species: Mus musculus
Database: miEAA, GO Annotations indirect mature

microRNAs (2):
- mmu-miR-24-3p
- mmu-miR-324-3p
